Organism: Homo sapiens
Source: Rat Genome Database disease ontology annotations
Evidence codes: IAGP association of genotype and phenotype

Genes annotated directly (1):
- TRIM33 (tripartite motif containing 33): IAGP from OMIM

Disease: Developmental Dysplasia of the Hip 4
A debilitating condition characterized by incomplete formation of the acetabulum leading to dislocation of the femur, suboptimal joint function, and accelerated wear of the articular cartilage, resulting in arthritis. Caused by homozygous mutation in the TRIM33 gene on chromosome 1p13.
Identifier: DOID:9009376
Synonyms: DDH4
Parent terms: is a developmental dysplasia of the hip
